Organism: Caenorhabditis elegans
Source: WormEnrichr library GO Cellular Component 2018
Set type: genes annotated to a Gene Ontology cellular component

Genes (78):
npp-16 cyb-3 rpi-1 pie-1 cye-1 cdc-42 osm-3 zyg-12 tac-1 M116.5 zyg-8 nekl-1 ran-5 tpxl-1 evl-20 rsa-2 ebp-3 let-92 air-1 che-13 pig-1 cls-2 ift-20 ebp-2 zyg-1
rack-1 cyb-1 ubr-4 zen-4 cdc-14 klp-7 cyb-2.2 C06C3.3 dnc-1 cyb-2.1 spd-5 W07G1.1 dyf-11 kin-19 npp-9 rfip-1 spd-2 grdn-1 paa-1 pph-4.1 che-2 cmd-1 ift-74 dyrb-1 sma-1
rga-3 gip-1 ZK1127.4 sys-1 T12C9.7 zyg-9 dli-1 mex-5 bbs-1 ebp-1 rsa-1 oma-2 oma-1 dnc-2 wrn-1 dyf-6 tbg-1 mbk-2 szy-20 mdf-2 T15B12.1 ZK430.5 plk-1 ptr-25 sep-1
ift-81 dyf-3 nud-2

Gene list: microtubule organizing center (GO:0005815)
